# purine nucleobase biosynthetic process

Organism: Schizosaccharomyces pombe
Source: Gene Ontology annotations
Aspect: biological process
Evidence codes: IC inferred by curator; IDA direct assay; IEA electronic annotation; ISO sequence orthology

The chemical reactions and pathways resulting in the formation of purine nucleobases, one of the two classes of nitrogen-containing ring compounds found in DNA and RNA, which include adenine and guanine.

Genes annotated directly (3):
- ade1 (phosphoribosylamine-glycine ligase/phosphoribosylformylglycinamidine cyclo-ligase): involved in, IDA PMID:967158; IEA
- ade4 (amidophosphoribosyltransferase Ade4): involved in, IC PMID:8082193; IEA
- ade6 (phosphoribosylaminoimidazole carboxylase Ade6): involved in, ISO

Further genes annotated to more specific terms (5):
- ade5 (phosphoribosylglycinamide formyltransferase)
- ade7 (phosphoribosylaminoimidazolesuccinocarboxamide synthase)
- apt1 (adenine phosphoribosyltransferase)
- dea2 (adenine deaminase Dea2)
- SPOM_SPBC1683.02 (adenine/adenosine deaminase family protein)

Identifier: GO:0009113
Synonyms: purine base anabolism; purine base biosynthesis; purine base biosynthetic process; purine base formation; purine base synthesis
Parent terms: is a purine nucleobase metabolic process; is a nucleobase biosynthetic process; is a purine-containing compound biosynthetic process
Child terms with annotated genes: purine nucleobase salvage (3); adenine biosynthetic process (4); hypoxanthine biosynthetic process (2)
